Curated Gene Ontology annotations of one organism
Evidence codes: EXP inferred from experiment; IDA direct assay; ISS sequence or structural similarity; NAS non-traceable author statement

extracellular region (cellular component, GO:0005576)
- P0C2L0 (Dermonecrotic toxin LiSicTox-alphaI-1): located in, EXP PMID:8819009
- P0CE80 (Dermonecrotic toxin LiSicTox-alphaIA1a): located in, EXP PMID:9790962
- Q1W694 (Dermonecrotic toxin LiSicTox-betaID1): located in, NAS PMID:17296256
- Q1W695 (Dermonecrotic toxin LiSicTox-alphaII1): located in, NAS PMID:17296256
- P0CE81 (Dermonecrotic toxin LiSicTox-alphaIA1bi): located in, EXP PMID:9790962
- P0CE82 (Dermonecrotic toxin LiSicTox-alphaIA1bii): located in, EXP PMID:9790962
- Q6B4T5 (U1-sicaritoxin-Li1a): located in, EXP PMID:15302533
- P0CE83 (Dermonecrotic toxin LiSicTox-alphaIA2ai): located in, EXP PMID:9790962
- Q27Q53 (U1-sicaritoxin-Li1c): located in, ISS
- P0CE84 (Dermonecrotic toxin LiSicTox-alphaIA2aii): located in, EXP PMID:9790962
- Q6B4T4 (U1-sicaritoxin-Li1b): located in, EXP PMID:15302533
- R4J7Z9 (Dietrich's hyaluronidase): located in, IDA PMID:23658852; located in, IDA PMID:17210169

glycerophospholipase activity (molecular function, GO:0004620)
- Q1W694: enables, IDA PMID:17296256
- Q1W695: enables, IDA PMID:17296256

hyalurononglucosaminidase activity (molecular function, GO:0004415)
- R4J7Z9: enables, IDA PMID:17210169; enables, IDA (has input hyaluronate; has input chondroitin sulfate) PMID:23658852

toxin activity (molecular function, GO:0090729)
- Q1W694: enables, IDA PMID:17296256
- Q1W695: enables, IDA PMID:17296256

phospholipid metabolic process (biological process, GO:0006644)
- Q1W694: involved in, IDA PMID:17296256
- Q1W695: involved in, IDA PMID:17296256

venom-mediated disruption of extracellular matrix in another organism (biological process, GO:0044523)
- R4J7Z9: involved in, IDA PMID:23658852

venom-mediated edema (biological process, GO:0044398)
- Q1W694: involved in, IDA PMID:17296256
- Q1W695: involved in, IDA PMID:17296256

venom-mediated platelet aggregation (biological process, GO:0044478)
- Q1W695: involved in, IDA PMID:17296256

Organism: Loxosceles intermedia
